Set: GOBP_GLUCOSE_CATABOLIC_PROCESS
Species: Mus musculus
Database: MSigDB 2026.2.Mm, GO biological process
Description: glucose catabolic process
Exact source: GO:0006007

Members (29):
Foxk2 Pfkl Pfkfb1 Hk2 Bad Lrp5 Gapdh Pfkfb2 Eno2 Eno1 Pfkm Gpi1 Pfkp Pkm Gapdhrt Pgam1 Gapdhrt2 Pgk1 Adcy10 Aldoa Tpi1 Foxk1 Yap1 Pgam2 Gck
Gpr87 Eno3 Hk1 Bcl2l13
